# long-chain fatty acid metabolic process

Organism: Gallus gallus
Source: Gene Ontology annotations
Aspect: biological process
Evidence codes: IBA biological aspect of ancestor; IEA electronic annotation

The chemical reactions and pathways involving a long-chain fatty acid. A long-chain fatty acid has an aliphatic tail containing 13 to 22 carbons.

Genes annotated directly (3):
- ACSL1 (acyl-CoA synthetase long-chain family member 1): involved in, IBA; IEA
- ACSL3 (acyl-CoA synthetase long chain family member 3): involved in, IBA; IEA
- ACSL4 (acyl-CoA synthetase long chain family member 4): involved in, IBA; IEA

Genes annotated directly: involved in, IBA (5):
SLC27A6 ACSL6 LOC428872 SLC27A1 SLC27A2

Genes annotated directly: involved in, IEA (7):
- A0A8V1AE78
- ACAD9 (acyl-CoA dehydrogenase family member 9)
- ACSBG1 (acyl-CoA synthetase bubblegum family member 1)
- ACSBG2 (acyl-CoA synthetase bubblegum family member 2)
- ACSL5 (acyl-CoA synthetase long-chain family member 5)
- CPT2 (carnitine palmitoyltransferase 2)
- SLC27A4 (solute carrier family 27 member 4)

Further genes annotated to more specific terms (25):
- ACADL (acyl-CoA dehydrogenase, long chain)
- ACOT7 (acyl-CoA thioesterase 7)
- ALOX15B (arachidonate 15-lipoxygenase, type B)
- ALOX5 (arachidonate 5-lipoxygenase)
- CYP1B1 (cytochrome P450 family 1 subfamily B member 1)
- CYP2C18 (cytochrome P450 family 2 subfamily C member 18)
- CYP2C18L (cytochrome P450 2C18 like)
- CYP2C23a (cytochrome P450, family 2, subfamily C, polypeptide 23a)
- CYP2C23b (cytochrome P450 family 2 subfamily C member 23b)
- CYP2U1 (cytochrome P450 family 2 subfamily U member 1)
- DAGLA (diacylglycerol lipase alpha)
- DAGLB (diacylglycerol lipase beta)
- ELOVL2 (ELOVL fatty acid elongase 2)
- ELOVL6 (ELOVL fatty acid elongase 6)
- EPHX1L (epoxide hydrolase 1 like)
- GPX1 (glutathione peroxidase 1)
- GPX4 (glutathione peroxidase 4)
- GSTM2 (glutathione S-transferase mu 2 (muscle))
- HACL1 (2-hydroxyacyl-CoA lyase 1)
- MGLL (monoglyceride lipase)
- PLA2G4A (phospholipase A2 group IVA)
- PTGES2 (prostaglandin E synthase 2)
- PTGES3 (prostaglandin E synthase 3)
- PTGS1 (prostaglandin-endoperoxide synthase 1 (prostaglandin G/H synthase and cyclooxygenase))
- PTGS2 (prostaglandin-endoperoxide synthase 2)

Identifier: GO:0001676
Synonyms: long-chain fatty acid metabolism
Parent terms: is a fatty acid metabolic process
Child terms with annotated genes: arachidonate metabolic process (19); long-chain fatty acid catabolic process (1); long-chain fatty acid biosynthetic process (6); leukotriene A4 metabolic process (1); phytanic acid metabolic process (1)
